Organism: Homo sapiens
Source: Enrichr library DisGeNET
Set type: genes associated with a disease
Resource: https://www.disgenet.org

Genes (11):
BFIS1 CACNA2D2 FGF14 KCNMA1 NKX2-1 PNKD PRRT2 SCN8A SLC16A2 SLC2A1 TAF1

Gene set: Dyskinesias, Paroxysmal
